# gga-miR-1741

Organism: Gallus gallus
Source: miRDB v6.0
Method: targets predicted by MirTarget, scored from 50 to 100; a score above 80 is most likely real

Predicted targets, score 80 to 90 (27):
- SOX5 (SRY-box 5)
- MED18 (mediator complex subunit 18)
- MRPS34 (mitochondrial ribosomal protein S34)
- ADPGK (ADP dependent glucokinase)
- FERMT2 (fermitin family member 2)
- G3BP2 (G3BP stress granule assembly factor 2)
- KCTD20 (potassium channel tetramerization domain containing 20)
- PEX13 (peroxisomal biogenesis factor 13)
- ANKRD33B (ankyrin repeat domain 33B)
- METTL11B (methyltransferase like 11B)
- SDC2 (syndecan 2)
- TOR2A (torsin family 2 member A)
- PHF20 (PHD finger protein 20)
- STX11 (syntaxin 11)
- RFX7 (regulatory factor X7)
- H3C33 (H3 clustered histone 33)
- TIPIN (TIMELESS interacting protein)
- TMEM117 (transmembrane protein 117)
- DPYS (dihydropyrimidinase)
- MAL2 (mal, T-cell differentiation protein 2)
- MMP16 (matrix metallopeptidase 16)
- CNTN2 (contactin 2)
- ZNF516 (zinc finger protein 516)
- ARHGEF18 (Rho guanine nucleotide exchange factor 18)
- RNF11 (ring finger protein 11)
- RAB3C (RAB3C, member RAS oncogene family)
- B4GALT6 (beta-1,4-galactosyltransferase 6)

Predicted targets, score 90 to 100 (10):
H3C34, SMCO4, RC3H1, ERGIC2, FSHB, CCSAP, ARHGEF11, DNAJC16, PSME3, NKAIN4

Transcript models since retired from RefSeq, score 80 or more (42):
XM_003642995 XM_004935577 XM_015273193 XM_015282978 XM_015283846 XM_015285083 XM_015290532 XM_015290534 XM_015290535 XM_015290536 XM_015290537 XM_015290538 XM_015290539 XM_015290540 XM_015290541 XM_015293232 XM_015293380 XM_015295295 XM_015295296 XM_015296268 XM_015296272 XM_015296273 XM_015296276 XM_015296529 XM_015296530
XM_015296531 XM_015296644 XM_015296647 XM_015297663 XM_015298445 XM_015298446 XM_015298447 XM_015298448 XM_015298449 XM_015298451 XM_015298452 XM_015298453 XM_015298454 XM_015298455 XM_015298456 XM_015300001 XM_015301090
